# Waardenburg syndrome type 2A

Organism: Xenopus tropicalis
Source: Alliance of Genome Resources disease annotations
Evidence codes: IEA electronic annotation

A Waardenburg syndrome characterized by pigmentary abnormalities of the hair, skin, and eyes, congenital sensorineural hearing loss, and absence of lateral displacement of the inner canthus of each eye that has material basis in heterozygous mutation in the MITF gene on chromosome 3p13.

Associated genes (1):
- mitf (melanocyte inducing transcription factor): implicated via orthology, IEA based on MITF (Hsa), Mitf (Mmu)

Identifier: DOID:0110950
Synonyms: Waardenburg syndrome, type IIA; Waardenburg syndrome without dystopia canthorum; WS2A
Parent terms: is a digenic disease; is a Waardenburg Syndrome Type 2
